# Parietal cell, Gastric gland

Organism: Mus musculus
Source: CellMarker 2.0
Tissue: Gastric gland
Condition: normal

Marker genes (1):
- H/K-ATPase: experiment (PMID 34497145)

Cell Ontology: CL:0000162
Papers: Chief cell plasticity is the origin of metaplasia following acute injury in the stomach mucosa. Gut 2021 (PMID 34497145)
